Gene list: CAL-33
Species: Homo sapiens
Database: Enrichr library DepMap WG CRISPR Screens Broad CellLines 2019
Set type: genes whose CRISPR knockout reduces the fitness of a cancer cell line
Resource: https://depmap.org/

Genes (377):
ABCB10, ABCG1, ABT1, ACTG1, ACTR3, ADAR, ADAT3, ADNP, AGFG2, ALG12, ALG5, ALG6, ALG8, AMBRA1, AMY2A, ANKRD17, APC, ARHGAP23, ARHGEF5, ARHGEF7, ARID1A, ARMC5, ARMC6, ARPC2, ASNS,
ASPSCR1, ATP5F1A, ATP5PB, ATP6V0A1, ATP6V0D1, ATXN10, ATXN7L3, BAG6, BIRC6, BLTP2, BNC1, BOLA2, BRAT1, BRD1, BRD2, BRD8, BRMS1, C1orf74, CAPRIN1, CASC3, CCDC107, CCDC12, CCDC144NL, CCDC51, CCNC,
CDC25B, CDC50A, CDK2AP2, CENPP, CEP135, CEP152, CEP55, CEP68, CEP97, CHLSN, CIBAR2, CKAP2, CKAP2L, CLK2, CLPB, CLTB, COX19, CPAP, CPE, CRYGB, CSNK2A3, CTAGE9, CTC1, CTU1, CWC25,
CYB5B, CYB5R4, CYP4F11, DCPS, DDI2, DDX19B, DDX28, DET1, DHRS7B, DHX38, DLG5, DLST, DNAJA1, DNMT1, DOLPP1, DPF2, DPH1, DPH2, DPH5, DPM1, DPM3, DPPA2, DPPA3, DPPA5, DPY30,
DROSHA, DTX2, DYNC1LI2, EFR3A, EGFR, EGLN2, EIF2AK4, EIF4E2, ELP4, EPC1, ERBB2, ERBB3, EXT1, EXT2, FAM120A2P, FAM219A, FDX2, FERMT1, FLII, FLOT1, FMO1, FOXL2, FOXM1, FOXN4, FSCN1,
FUBP1, GANAB, GATC, GDI2, GET4, GGT1, GOLGA6L10, GOLGA6L6, GOLGA8N, GOLGA8R, GON4L, GPATCH1, GPATCH4, GPHRA, GRHL2, GSDMD, GTF2H2, GTF2I, GTF3C3, H1-4, H2AC14, H2AC18, H2AC7, H2BC10, H2BC15,
H2BC18, H2BC3, H4C12, H4C4, HAX1, HERC2, HES1, HLA-A, HNRNPA2B1, HNRNPCL1, HSPA1B, HSPA8, IFNA13, IFT140, ILK, INTS12, IPO5, IRF2, IRF2BP2, ITGA3, ITGB1, KIF18B, KIF20A, KIF22, KIF2C,
KLF7, KMT2D, KMT5A, KRAS, KRT33A, KRTAP10-9, KXD1, LARP1, LCE1E, LCMT1, LCN6, LIMS1, LIN54, LRCH4, LTB4R2, LTBP3, LUC7L2, MAD2L1BP, MAEA, METRNL, MEX3A, MGA, MGAT1, MIDN, MINDY2,
MOK, MPDU1, MRPL23, MRPL37, MRPL44, MRPL46, MRPL47, MRPL48, MRPL51, MRPS18C, MRPS28, MRPS30, MSL1, MSRB1, MTRNR2L1, MUC20, NEMF, NGRN, NPIPB6, NPM3, NSD1, NSMCE4A, NSUN5, NUDCD2, NUFIP1,
NXT1, OGDH, OGFOD1, OR1E2, OR2A1, OR4N2, OST4, OVCA2, P3H4, PABIR1, PCDHA4, PCIF1, PCNT, PDK2, PEX26, PFDN4, PGLS, PIGO, PIGS, PIK3CA, PIK3R2, PLEKHN1, PMM2, POLE3, POLG,
PPP1CC, PPP1R14B, PRAMEF12, PRAMEF5, PRKCSH, PROCA1, PRODH, PSME3, PTDSS1, PTPN1, PXN, RAB10, RAB26, RAB35, RAD1, RANBP3, RBFA, RBM15, RBM34, RBM4, RBSN, RHPN1, RNASEH2A, RPS10, RRAGA,
RSPH10B2, SACK1C, SACK1H, SAP130, SAPCD1, SELENOW, SERF2, SETD9, SGCE, SGPP1, SIRPA, SLBP, SLC1A5, SLC25A28, SLC35B2, SLC39A10, SMARCA5, SMG8, SNAI2, SNAP29, SNRPA, SNRPB2, SOX15, SPAG4, SPAG5,
SPRING1, SPTSSA, SREBF1, STAMBP, STN1, STOML2, STT3A, STT3B, STX4, STXBP3, SUCO, SYNCRIP, TAPT1, TBL1XR1, TEAD3, TEAD4, TEFM, TENT4B, TESK1, TFAP2C, TFAP4, TGFBRAP1, THAP7, TIAL1, TIMM17A,
TLCD1, TM2D1, TMED10, TMEM82, TNFSF10, TP63, TRAF4, TREML2, TRIP13, TRNAU1AP, TSC22D2, TUBB4B, TULP1, UBE2C, UBE2S, UFSP2, UGCG, UPF3A, USE1, USP14, USP15, USP17L5, UTP6, UXS1, VAC14,
VCPIP1, VPS36, VPS45, VPS52, VPS72, WBP1L, WDR59, WDR83, WHAMM, WRN, WWTR1, XPA, XRCC1, YME1L1, ZDHHC20, ZDHHC22, ZDHHC7, ZFP36L1, ZFP36L2, ZFR, ZNF133, ZNF384, ZNF506, ZNF622, ZNF658,
ZNHIT1, ZNRD2
